Rad17 RFC-like complex
Candida albicans SC5314, Gene Ontology annotations

A pentameric protein complex related to replication factor C, which loads a trimeric complex of checkpoint proteins (known as the checkpoint clamp or 9-1-1 complex) onto DNA at damage sites; functions in DNA damage cell cycle checkpoints. In Schizosaccharomyces pombe the subunits are known as Rad17, Rfc2, Rfc3, Rfc4, and Rfc5, while in Saccharomyces cerevisiae the subunits are known as Rad24p, Rfc2p, Rfc3p, Rfc4p, and Rfc5p.

Identifier: GO:0031389
Synonyms: Rad17-RFC; Rad17-RLC; Rad24p RFC-like complex; RFC (Rad17)
Parent terms: is a protein-containing complex; part of chromosome
Aspect: cellular component
Evidence codes: IBA biological aspect of ancestor

Genes annotated directly: part of, IBA (4):
- RFC3 (replication factor C subunit 3)
- CAALFM_C402700WA (uncharacterized protein)
- RFC4 (replication factor C subunit 4)
- RFC5 (replication factor C subunit 5)
